SB-226605
Homo sapiens, Probes & Drugs

Targets (19):
- CSNK1A1 (casein kinase 1 alpha 1): inhibitor; biochemical pActivity 7.27
- CSNK1D (casein kinase 1 delta): inhibitor; biochemical pActivity 8.21
- CSNK1E (casein kinase 1 epsilon): inhibitor; biochemical pActivity 7.61
- DDR1 (discoidin domain receptor tyrosine kinase 1): inhibitor; biochemical pActivity 6.93
- DDR2 (discoidin domain receptor tyrosine kinase 2): inhibitor; biochemical pActivity 6.31
- GAK (cyclin G associated kinase): inhibitor; biochemical pActivity 7.06
- MAPK10 (mitogen-activated protein kinase 10): inhibitor; biochemical pActivity 7.35
- MAPK11 (mitogen-activated protein kinase 11): inhibitor; biochemical pActivity 6.23
- MAPK14 (mitogen-activated protein kinase 14): inhibitor; biochemical pActivity 8.27
- MAPK8 (mitogen-activated protein kinase 8): inhibitor; biochemical pActivity 6.82
- MAPK9 (mitogen-activated protein kinase 9): inhibitor; biochemical pActivity 7.75
- MAPKAPK2 (MAPK activated protein kinase 2): inhibitor; biochemical pActivity 7.38
- NLK (nemo like kinase): inhibitor
- PIK3CA (phosphatidylinositol-4,5-bisphosphate 3-kinase catalytic subunit alpha): inhibitor; biochemical pActivity 6.66
- PIK3CD (phosphatidylinositol-4,5-bisphosphate 3-kinase catalytic subunit delta): inhibitor; biochemical pActivity 7.01
- PRKD2 (protein kinase D2): inhibitor; biochemical pActivity 6.03
- PRKD3 (protein kinase D3): inhibitor; biochemical pActivity 5.82
- RIPK2 (receptor interacting serine/threonine kinase 2): inhibitor; biochemical pActivity 6.3
- TNIK (TRAF2 and NCK interacting kinase): inhibitor; biochemical pActivity 5.92
